cav3
Homo sapiens, Harmonizome dataset GeneRIF Biological Term Annotations

caveolin 3. This gene encodes a caveolin family member, which functions as a component of the caveolae plasma membranes found in most cell types. Caveolin proteins are proposed to be scaffolding proteins for organizing and concentrating certain caveolin-interacting molecules. Mutations identified in this gene lead to interference with protein oligomerization or intra-cellular routing, disrupting caveolae formation and resulting in Limb-Girdle muscular dystrophy type-1C (LGMD-1C), hyperCKemia or rippling muscle disease (RMD). Alternative splicing has been identified for this locus, with inclusion or exclusion of a differentially spliced intron. In addition, transcripts utilize multiple polyA sites and contain two potential translation initiation sites. [provided by RefSeq, Jul 2008] (NCBI Entrez Gene Database, 859)

Set type: biological term
Association: gene-biological term associations from literature-supported statements describing functions of genes
Measurement: association by literature curation

Genes (17):
CACNA1H, CAV3, CCKAR, DYSF, GJA1, HCN4, KCNE1, KCNE2, KCNH2, KCNJ2, KCNMA1, KCNQ1, NEDD4L, NOS1, PIAS4, PTGS2, SCN5A
